Organism: Homo sapiens
Source: DSigDB
Evidence: PubChem bioassay activity

Targets (8):
- HIF1A (hypoxia inducible factor 1 subunit alpha): Potency 3.1623 uM
- HPGD (15-hydroxyprostaglandin dehydrogenase): Potency 0.5623 uM
- CYP2C9 (cytochrome P450 family 2 subfamily C member 9): Potency 1.5849 uM
- CYP2C19 (cytochrome P450 family 2 subfamily C member 19): Potency 3.1623 uM
- PTGER2 (prostaglandin E receptor 2)
- ALDH1A1 (aldehyde dehydrogenase 1 family member A1): Potency 3.9811 uM
- CYP1A2 (cytochrome P450 family 1 subfamily A member 2)
- SMAD3 (SMAD family member 3)

Compound: NSC125034
